Organism: Homo sapiens
Source: Harmonizome dataset DISEASES Text-mining Gene-Disease Association Evidence Scores
Set type: disease
Association: gene-disease associations from automated text-mining of biomedical literature
Measurement: association by text-mining

Genes (9):
POU2AF1 FSCN3 FSCN2 FSCN1 PAX5 PAX2 FUT4 ALK CD68

Gene set: hodgkin's lymphoma, lymphocytic depletion
